regulation of immune system process
Gallus gallus, Gene Ontology annotations

Any process that modulates the frequency, rate, or extent of an immune system process.

Identifier: GO:0002682
Parent terms: is a regulation of biological process
Regulates: regulates immune system process
Child terms with annotated genes: regulation of antigen processing and presentation (4); regulation of tolerance induction (3); negative regulation of immune system process (206); positive regulation of immune system process (487); regulation of leukocyte migration (81); regulation of leukocyte activation (221); regulation of immune effector process (120); regulation of mature B cell apoptotic process (2); regulation of mast cell apoptotic process (1); regulation of neutrophil apoptotic process (2); regulation of immune response (507); regulation of activation-induced cell death of T cells (3); regulation of hemopoiesis (136)
Aspect: biological process
Further genes annotated only to more specific terms: 733
Evidence codes: IBA biological aspect of ancestor; IEA electronic annotation

Genes annotated directly: involved in, IBA (13):
CD200R1B, BCL6, ZBTB20, ZBTB14, PPP1R36, ZBTB26, ZNF467, CD200R1A, ZBTB17, ZNF131, LOC101752250, ZBTB34, ZBTB24

Genes annotated directly: involved in, IEA (10):
- C3AR1 (complement C3a receptor 1)
- CD274 (CD274 molecule)
- C5AR1 (complement C5a receptor 1)
- RAB7B (RAB7B, member RAS oncogene family)
- TLR3 (toll like receptor 3)
- DNAJA3 (DnaJ heat shock protein family (Hsp40) member A3)
- BANK1 (B-cell scaffold protein with ankyrin repeats 1)
- CD86 (CD86 molecule)
- DUSP10 (dual specificity phosphatase 10)
- PDCD1LG2 (programmed cell death 1 ligand 2)
